Set: positive regulation of cell development
Species: Homo sapiens
Database: Harmonizome dataset GO Biological Process Annotations 2023
Description: Any process that increases the rate, frequency or extent of the progression of the cell over time, from its formation to the mature structure. Cell development does not include the steps involved in committing a cell to a specific fate. (Gene Ontology, GO_0010720)
Link: http://amigo.geneontology.org/amigo/term/GO_0010720
Set type: biological process
Association: gene-biological process associations from curated gene annotations
Measurement: association by literature curation

Genes (36):
- LIG4 (DNA ligase 4)
- SOX11 (SRY-box transcription factor 11)
- RASSF10 (Ras association domain family member 10)
- SNW1 (SNW domain containing 1)
- MYOG (myogenin)
- SPEN (spen family transcriptional repressor)
- TGM2 (transglutaminase 2)
- MYOD1 (myogenic differentiation 1)
- NKX6-1 (NK6 homeobox 1)
- OPRM1 (opioid receptor mu 1)
- CX3CR1 (C-X3-C motif chemokine receptor 1)
- MYF5 (myogenic factor 5)
- NAP1L1 (nucleosome assembly protein 1 like 1)
- LMOD3 (leiomodin 3)
- ZNF335 (zinc finger protein 335)
- GPER1 (G protein-coupled estrogen receptor 1)
- RFX3 (regulatory factor X3)
- PDE3A (phosphodiesterase 3A)
- TRIM32 (tripartite motif containing 32)
- IFNG (interferon gamma)
- GPRASP3 (G protein-coupled receptor associated sorting protein family member 3)
- CLEC7A (C-type lectin domain containing 7A)
- NUMBL (NUMB like endocytic adaptor protein)
- BAD (BCL2 associated agonist of cell death)
- FAIM (Fas apoptotic inhibitory molecule)
- BMP4 (bone morphogenetic protein 4)
- NIBAN2 (niban apoptosis regulator 2)
- HOXA11 (homeobox A11)
- ADIPOQ (adiponectin, C1Q and collagen domain containing)
- RGS14 (regulator of G protein signaling 14)
- LRP2 (LDL receptor related protein 2)
- SERPINF1 (serpin family F member 1)
- NUMB (NUMB endocytic adaptor protein)
- MYF6 (myogenic factor 6)
- KHDC3L (KH domain containing 3 like, subcortical maternal complex member)
- MME (membrane metalloendopeptidase)
